# positive regulation of mast cell activation by Fc-epsilon receptor signaling pathway

Organism: Rattus norvegicus
Source: Gene Ontology annotations
Aspect: biological process
Evidence codes: ISO sequence orthology; ISS sequence or structural similarity

An Fc-epsilon receptor signaling pathway that results in the change in morphology and behavior of a mast cell resulting from exposure to a cytokine, chemokine, soluble factor, or to (at least in mammals) an antigen which the mast cell has specifically bound via IgE bound to Fc-epsilonRI receptors.

Genes annotated directly (1):
- Nr4a3 (nuclear receptor subfamily 4, group A, member 3): involved in, ISS; ISO

Identifier: GO:0038097
Synonyms: Fc epsilon RI-dependent mast cell activation; Fc epsilon RI-mediated mast cell activation; positive regulation of mast cell activation by Fc-epsilon receptor signalling pathway
Parent terms: is a Fc receptor mediated stimulatory signaling pathway; is a positive regulation of mast cell activation; is a Fc-epsilon receptor signaling pathway
